Organism: Sus scrofa
Source: Gene Ontology annotations
Aspect: molecular function
Evidence codes: IBA biological aspect of ancestor; IEA electronic annotation

Genes annotated directly (2):
- SLC6A2 (solute carrier family 6 member 2): enables, IBA; IEA
- SLC6A3 (solute carrier family 6 member 3): enables, IEA

GO term: dopamine:sodium symporter activity
Enables the transfer of a solute or solutes from one side of a membrane to the other according to the reaction: dopamine(out) + Na+(out) + Cl-(out)= dopamine(in) + Na+(in) + Cl-(in).
Identifier: GO:0005330
Synonyms: dopamine transmembrane transporter activity; dopamine:sodium:chloride symporter activity; sodium/dopamine symporter activity
Parent terms: is a monoamine transmembrane transporter activity; is a sodium:chloride symporter activity
